Organism: Homo sapiens
Source: Human Reference Atlas ASCT+B tables
Organ: kidney

Gene markers (7):
- ACTA2 (actin alpha 2, smooth muscle)
- ADRA1A (adrenoceptor alpha 1A)
- LDB3 (LIM domain binding 3)
- MCAM (melanoma cell adhesion molecule)
- MYH11 (myosin heavy chain 11)
- NTRK3 (neurotrophic receptor tyrosine kinase 3)
- RGS6 (regulator of G protein signaling 6)

Protein markers (2):
SMN1 VIM

Cell type: Vascular Smooth Muscle Cell, kidney
Located in: Kidney Blood Vessel
